# eye (part 2 of 6)

Organism: Danio rerio
Source: ZFIN single-gene phenotypes, by affected structure or process
Aspect: zebrafish anatomy
Further genes annotated only to more specific terms: 589

Cavitated compound organ that consists of the neural retina, lens, cornea and iris and is the sensory apparatus of the visual system.

Genes whose perturbation gives this phenotype, continued:
- coro1a: (morphology) WT + MO1-coro1a ZDB-PUB-120510-20
- cox5aa: (decreased size) WT + MO1-cox5aa ZDB-PUB-070907-25
- cox5ab: (decreased size) WT + MO1-cox5ab ZDB-PUB-070907-25
- cpamd8: (edematous) WT + CRISPR2-cpamd8 + CRISPR3-cpamd8 ZDB-PUB-200422-75; (decreased size) WT + CRISPR2-cpamd8 + CRISPR3-cpamd8 ZDB-PUB-200422-75; (decreased size) WT + CRISPR4-cpamd8 + CRISPR5-cpamd8 ZDB-PUB-200422-75; 1 more
- cpsf1: (decreased size) AB + MO4-tp53 + MO5-cpsf1 ZDB-PUB-190129-9; (decreased diameter) AB + MO4-tp53 + MO5-cpsf1 ZDB-PUB-190129-9; (decreased size) AB + MO5-cpsf1 ZDB-PUB-190129-9; 4 more
- cpsf3: (decreased size) cpsf3<hi2666Tg> ZDB-PUB-060503-2; (decreased size) cpsf3<hi2666Tg/hi2666Tg> ZDB-PUB-040708-1
- cpsf4: (decreased size) cpsf4<hi1364bTg/hi1364bTg> ZDB-PUB-040708-1; (decreased size) cpsf4<hi1364bTg> ZDB-PUB-060503-2; (decreased size) cpsf4<hi1Tg/hi1Tg> ZDB-PUB-961219-19; 2 more
- cpt1aa: (ferroptosis increased occurrence) AB + MO1-cpt1aa ZDB-PUB-230505-43; (reactive oxygen species biosynthetic process increased occurrence) AB + MO1-cpt1aa ZDB-PUB-230505-43; (malonaldehyde increased amount) AB + MO1-cpt1aa ZDB-PUB-230505-43; 1 more
- crb2b (crumbs cell polarity complex component 2b): (elongated) crb2b<zju201/zju201> (AB/TU) ZDB-PUB-210328-2; (morphology) crb2b<zju201/zju201> (AB/TU) ZDB-PUB-210328-2
- crbn: (decreased distance eye) NHGRI-1 + CRISPR5-crbn ZDB-PUB-210908-4; (fused with eye) NHGRI-1 + CRISPR5-crbn ZDB-PUB-210908-4; (fused with eye) NHGRI-1 + CRISPR3-crbn ZDB-PUB-210908-4; 4 more
- crim1: (decreased amount) crim1<s4007/s4007> (EKW) ZDB-PUB-250322-1; (decreased size) crim1<s4007/s4007> (EKW) ZDB-PUB-250322-1; (cell population proliferation decreased occurrence) crim1<s4007/s4007> (EKW) ZDB-PUB-250322-1; 2 more
- crppa: (decreased size) WT + MO2-crppa ZDB-PUB-120424-27
- cryaa (crystallin, alpha A): (lens opaque) cryaa<vu532/vu532> ZDB-PUB-150708-6; (lens opaque) WT + MO3-cryaa ZDB-PUB-150708-6; (lens decreased size) WT + MO3-cryaa ZDB-PUB-150708-6
- cryaba: (lens decreased size) WT + MO2-cryaba ZDB-PUB-150708-6; (lens opaque) WT + MO2-cryaba ZDB-PUB-150708-6
- cryabb: (lens opaque) WT + MO2-cryabb ZDB-PUB-150708-6; (lens decreased size) WT + MO2-cryabb ZDB-PUB-150708-6
- csf1ra: (decreased size) WT + MO1-csf1ra ZDB-PUB-120416-7
- cspg4: (fused with eye) AB + MO1-cspg4 + MO2-cspg4 ZDB-PUB-200403-244
- csrnp1b: (decreased size) WT + MO2-csrnp1b ZDB-PUB-090629-18; (decreased size) WT + MO1-csrnp1b ZDB-PUB-090629-18
- cstf3 (cleavage stimulation factor subunit 3): (decreased size) cstf3<hi2908Tg/hi2908Tg> ZDB-PUB-040708-1; (decreased size) cstf3<hi2908Tg> ZDB-PUB-060503-2
- ctbp2a: (movement quality) WT + MO2-ctbp2a ZDB-PUB-050201-3; (movement quality) WT + MO1-ctbp2a ZDB-PUB-050201-3
- ctcf: (decreased size) ctcf<upo370/upo370> ZDB-PUB-210915-2; (hypoplastic) WT + MO3-ctcf ZDB-PUB-180504-13; (decreased size) ctcf<hi870Tg> ZDB-PUB-060503-2; 1 more
- ctdp1: (decreased size) ctdp1<hi998Tg/hi998Tg> ZDB-PUB-040708-1; (decreased size) ctdp1<hi998Tg> ZDB-PUB-060503-2
- ctnnb1: (decreased size) ctnnb1<hg101/hg101> ZDB-PUB-180607-7
- ctnnb2: (aplastic) WT + MO1-ctnnb2 ZDB-PUB-060313-12
- ctns: (cystine increased amount) ctns<sa14661/sa14661> (AB) ZDB-PUB-210911-11
- ctsd: (decreased size) WT + MO1-ctsd ZDB-PUB-110713-69
- cwc25: (decreased size) cwc25<hi1858aTg/hi1858aTg> ZDB-PUB-040708-1; (decreased size) cwc25<hi1858aTg> ZDB-PUB-060503-2
- cwf19l2: (decreased size) cwf19l2<hi1537Tg> ZDB-PUB-060503-2
- cygb1: (decreased size) RW + MO1-cygb1 ZDB-PUB-201229-21; (cell death increased process quality) cygb1<sud20/sud20> (RW) ZDB-PUB-201229-21; (decreased size) cygb1<sud20/sud20> (RW) ZDB-PUB-201229-21; 1 more
- cyld2: (decreased size) AB + MO1-cyld2 ZDB-PUB-100105-30
- cyp19a1b: (decreased size) y1Tg + MO3-cyp19a1b ZDB-PUB-160917-8
- cyp1b1: (basement membrane spatial pattern) WT + MO3-cyp1b1 ZDB-PUB-170214-1; (basement membrane spatial pattern) WT + MO1-cyp1b1 ZDB-PUB-170214-1; (decreased size) AB + CRISPR1-cyp1b1 + CRISPR2-cyp1b1 ZDB-PUB-210703-31; 1 more
- cyp26a1: (decreased size) WT + MO1-cyp26a1 ZDB-PUB-061116-11
- cyp26b1: (decreased size) WT + MO3-cyp26b1 ZDB-PUB-070711-40
- daam1b: (fused with eye) WT + MO1-daam1b ZDB-PUB-070409-26
- dact2: (decreased size) AB + MO1-dact2 ZDB-PUB-200527-12; (decreased size) AB + MO5-dact2 ZDB-PUB-200527-12; (edematous) AB + MO5-dact2 ZDB-PUB-200527-12; 3 more
- dcaf7: (decreased size) dcaf7<hi3812Tg/hi3812Tg> ZDB-PUB-060616-39
- dct: (decreased pigmentation) WT + MO1-dct ZDB-PUB-201027-5
- dctn1a: (decreased diameter) dctn1a<m632/m632> (AB) ZDB-PUB-970210-22; (decreased diameter) dctn1a<s309/s309>; nl1Tg ZDB-PUB-170418-3; (decreased size) dctn1a<s309/s309>; nl1Tg ZDB-PUB-170418-3; 2 more
- dctn2: (decreased size) dctn2<jj50/jj50> (AB) ZDB-PUB-090814-9; (decreased size) s356tTg + MO1-dctn2 + MO2-dctn2 ZDB-PUB-090814-9
- ddb1: (morphology) ddb1<kh43/kh43> ZDB-PUB-210815-5; (cell death increased occurrence) ddb1<m863/m863> ZDB-PUB-150801-8; (decreased size) ddb1<m863/m863> ZDB-PUB-150801-8
- ddx11: (decreased size) WT + MO1-ddx11 ZDB-PUB-150620-6; (decreased distance eye) WT + MO1-ddx11 ZDB-PUB-150620-6; (decreased distance eye) WT + MO2-ddx11 ZDB-PUB-150620-6; 1 more
- ddx18: (decreased size) ddx18<hi1727Tg/hi1727Tg> ZDB-PUB-040708-1; (decreased size) ddx18<hi1727Tg> ZDB-PUB-060503-2
- ddx19b: (decreased size) ddx19b<zf452/zf452> ZDB-PUB-130830-3; (decreased size) ddx19b<hi1464Tg/hi1464Tg> ZDB-PUB-130830-3
- ddx27: (decreased size) ddx27<hi1086aTg> ZDB-PUB-060503-2; (decreased size) ddx27<hi1086aTg/hi1086aTg> ZDB-PUB-040708-1
- ddx3xb: (decreased size) WT + MO1-ddx3xb ZDB-PUB-151109-1; (morphology) WT + MO1-ddx3xb ZDB-PUB-151109-1
- ddx46: (decreased size) ddx46<hi2137Tg> ZDB-PUB-060503-2
- ddx51: (decreased size) ddx51<hi2289Tg> ZDB-PUB-060503-2; (decreased size) ddx51<hi2289Tg/hi2289Tg> ZDB-PUB-040708-1; (decreased size) ddx51<hi2161Tg> ZDB-PUB-060503-2
- ddx54 (DEAD-box helicase 54): (decreased size) ddx54<hi1447Tg/hi1447Tg> ZDB-PUB-040708-1; (decreased size) ddx54<hi1447Tg> ZDB-PUB-060503-2
- ddx55: (decreased size) ddx55<hi215Tg/hi215Tg> ZDB-PUB-040708-1
- ddx56: (decreased size) ddx56<hi3073Tg> ZDB-PUB-060503-2; (decreased size) ddx56<hi3073Tg/hi3073Tg> ZDB-PUB-040708-1
- def6a: (decreased distance eye) WT + MO2-def6a ZDB-PUB-111115-2; (increased distance eye) WT + MO2-def6a ZDB-PUB-111115-2
- derl1: (morphology) TU + MO1-derl1 ZDB-PUB-101108-19
- dfd: (morphology) dfd<tj241a/tj241a> ZDB-PUB-970210-32; (decreased size) dfd<tj241a/tj241a> ZDB-PUB-060503-2; (decreased size) dfd<tj241a/tj241a> ZDB-PUB-970210-16
- dgn: (quality) dgn<m94> (AB) ZDB-PUB-060503-2; (quality) dgn<m372> (AB) ZDB-PUB-060503-2
- dharma: (fused with eye) dharma<m168/m168> (AB) ZDB-PUB-990511-18; (absent) dharma<m168/m168> (AB) ZDB-PUB-990511-18; (decreased size) dharma<th211/th211> ZDB-PUB-970210-9; 10 more
- dhdds: (decreased size) WT + MO1-dhdds ZDB-PUB-110214-4
- dhrs9: (decreased size) WT + MO1-dhrs9 ZDB-PUB-050623-9; (decreased size) WT + MO2-dhrs9 ZDB-PUB-050623-9
- dhx15: (decreased size) dhx15<zf3775/zf3775> (AB) ZDB-PUB-210603-48; (morphology) dhx15<idb1/idb1>; la116Tg; zf3396Tg ZDB-PUB-211022-4; (morphology) dhx15<idb1/idb1>; la116Tg; zf3396Tg ZDB-PUB-240414-12
- dhx33: (decreased size) dhx33<sz1/sz1> ZDB-PUB-160908-1
- dicer1: (decreased size) dicer1<sa9205/sa9205> ZDB-PUB-190308-12; (decreased size) dicer1<hu894/hu894> ZDB-PUB-150701-4; (decreased size) WT + MO1-dicer1 ZDB-PUB-190308-12; 2 more
- dio2: (decreased size) dio2<lv2/lv2> ZDB-PUB-160902-11; (decreased size) dio2<lv1/lv1> ZDB-PUB-160902-11
- dio3b: (decreased size) WIK + MO1-dio3b ZDB-PUB-140402-2; (decreased area) WIK + MO1-dio3b ZDB-PUB-160124-2
- dis: (decreased size) dis<m704/m704> (AB) ZDB-PUB-970210-22; (quality) dis<m704> (AB) ZDB-PUB-060503-2
- disc1: (decreased size) WT + MO1-disc1 ZDB-PUB-081114-9; (malformed) WT + MO1-disc1 ZDB-PUB-081114-9
- disp1: (quality) disp1<th6/th6> ZDB-PUB-060503-2; (mislocalised medially) disp1<tm15a/tm15a> ZDB-PUB-970210-11; (quality) disp1<tu214/tu214> ZDB-PUB-060503-2; 7 more
- dkc1: (decreased size) WT + MO1-dkc1 ZDB-PUB-120203-6; (decreased size) dkc1<elu1/elu1> (TU) ZDB-PUB-200620-13; (decreased size) dkc1<elu3/elu3> (TU) ZDB-PUB-200620-13
- dkk1b: (decreased size) WT + MO3-dkk1b ZDB-PUB-070303-33; (decreased size) WT + MO2-dkk1b ZDB-PUB-070303-33; (absent) AB/TU + MO4-dkk1b ZDB-PUB-120607-16; 1 more
- dkk3a: (decreased size) AB + MO3-dkk3a ZDB-PUB-200115-9
- dkk3b: (decreased size) AB + MO1-dkk3b ZDB-PUB-200115-9
- dlat: (quality) dlat<a13/a13> (AB) ZDB-PUB-060503-2
- dlst: (decreased size) dlst<hi1903cTg> ZDB-PUB-060503-2; (decreased size) dlst<hi1903cTg/hi1903cTg> ZDB-PUB-040708-1
- dmap1: (decreased size) dmap1<hi3721Tg/hi3721Tg> ZDB-PUB-040708-1; (decreased size) dmap1<hi3721Tg> ZDB-PUB-060503-2
- dnaaf1: (morphology) WT + MO3-dnaaf1 ZDB-PUB-100302-5
- dnajb1a: (decreased size) WT + MO1-dnajb1a ZDB-PUB-160525-6; (apoptotic process increased process quality) WT + MO1-dnajb1a ZDB-PUB-160525-6
- dnajb1b: (decreased size) WT + MO1-dnajb1b ZDB-PUB-160525-6
- dnm2a: (decreased size) AB + MO2-dnm2a ZDB-PUB-130308-23
- dnm2b: (decreased size) AB + MO1-dnm2b ZDB-PUB-130308-23
- dnmbp: (decreased size) WT + MO2-dnmbp ZDB-PUB-160222-3; (decreased size) WT + MO1-dnmbp ZDB-PUB-160222-3
- dnmt3bb.1: (increased size) dnmt3bb.1<y258/y258> ZDB-PUB-180530-34; (increased amount) dnmt3bb.1<y258/y258> ZDB-PUB-180530-34
- dnmt3bb.2: (decreased size) WT + MO1-dnmt3bb.2 ZDB-PUB-091215-18
- dnr: (decreased size) dnr<kc14> ZDB-PUB-060503-2
- doc2a: (decreased distance eye) doc2a<wi721/wi721> ZDB-PUB-170922-5; (increased height) doc2a<wi721/wi721> ZDB-PUB-170922-5
- doy: (decreased size) doy<mi234/mi234> ZDB-PUB-070427-17
- dpep2: (decreased size) WT + MO1-dpep2 ZDB-PUB-151109-1
- dpm1: (decreased size) AB + MO3-dpm1 ZDB-PUB-160106-5; (decreased size) AB + MO4-dpm1 ZDB-PUB-160106-5
- draxina: (decreased size) WT + MO1-draxina ZDB-PUB-120125-37
- dre-mir-19b: (decreased size) WT + MO1-dre-mir-19b ZDB-PUB-161103-6
- dre-mir-462: (decreased size) WT + MO1-dre-mir-462 ZDB-PUB-181127-30; (apoptotic) WT + MO1-dre-mir-462 ZDB-PUB-181127-30
- dre-mir-731: (apoptotic) WT + MO1-dre-mir-731 ZDB-PUB-181127-30; (decreased size) WT + MO1-dre-mir-731 ZDB-PUB-181127-30
- dri: (decreased size) dri<mi98> ZDB-PUB-060503-2
- drk: (quality) drk<cm11> ZDB-PUB-060503-2
- dry: (decreased size) dry<a64/a64> ZDB-PUB-070409-22
- dscaml1: (movement quality) dscaml1<vt1/vt1> (AB/TL) ZDB-PUB-191108-5; (movement behavioral quality) dscaml1<vt1/vt1> (AB/TL) ZDB-PUB-191108-5; (reflex disrupted) dscaml1<vt1/vt1> (AB/TL) ZDB-PUB-191108-5; 2 more
- dsl: (decreased size) dsl<nt8> ZDB-PUB-060503-2
- dtnbp1a: (iridophore differentiation decreased occurrence) dtnbp1a<ihb819/ihb819> ZDB-PUB-180118-13
- dtymk: (structure) dtymk<zf3834/zf3834> (AB) ZDB-PUB-211221-7; (decreased size) dtymk<zf3834/zf3834> (AB) ZDB-PUB-211221-7; (irregularly shaped) dtymk<zf3834/zf3834> (AB) ZDB-PUB-211221-7
- dul: (decreased size) dul<tu45/tu45> ZDB-PUB-060503-2; (decreased size) dul<th34/th34> ZDB-PUB-970210-29; (decreased size) dul<tu45/tu45> ZDB-PUB-970210-16; 1 more
- dusp26: (decreased size) WT + MO1-dusp26 ZDB-PUB-170714-11
- dvl2: (fused with eye) dvl2<sdu15/sdu15> ZDB-PUB-180807-5
- dync1h1: (decreased size) TL + MO1-dync1h1 ZDB-PUB-151021-4; (decreased size) dync1h1<hi3684Tg/hi3684Tg> ZDB-PUB-141210-13; (decreased diameter) dync1h1<mw20/mw20>; nl1Tg ZDB-PUB-170418-3; 6 more
- dync2h1: (decreased size) WT + MO1-dync2h1 ZDB-PUB-090601-13
- dync2i2: (decreased size) WT + MO1-dync2i2 ZDB-PUB-090601-13
- dync2li1: (decreased size) WT + MO1-dync2li1 ZDB-PUB-090601-13
- dynlt2b: (decreased size) WT + MO1-dynlt2b + MO4-tp53 ZDB-PUB-170214-174
- dyrk1b: (decreased size) WT + MO1-dyrk1b ZDB-PUB-091221-23
- dzank1: (decreased size) TL + MO2-dzank1 ZDB-PUB-151021-4; (decreased size) TL + MO1-dzank1 ZDB-PUB-151021-4
- dzd: (quality) dzd<fmv69> ZDB-PUB-060503-2
- dzip1: (lacks all parts of type eye cilium) dzip1<ts294e/ts294e>; hsc5Tg ZDB-PUB-220315-33; (cilium assembly decreased process quality) dzip1<ts294e/ts294e>; hsc5Tg ZDB-PUB-220315-33; (decreased distance eye) dzip1<tm79a/tm79a> ZDB-PUB-970210-11; 6 more
- ebna1bp2: (decreased size) ebna1bp2<hi3625aTg/hi3625aTg> ZDB-PUB-040708-1; (decreased size) ebna1bp2<hi3625aTg> ZDB-PUB-060503-2
- eed: (decreased diameter) eed<ul4/ul4> (TU) ZDB-PUB-211129-62
- eef1a1l1: (decreased size) eef1a1l1<hi1116bTg/hi1116bTg> ZDB-PUB-040708-1; (decreased size) eef1a1l1<hi1116bTg> ZDB-PUB-060503-2
- eftud2 (elongation factor Tu GTP binding domain containing 2): (perforate) eftud2<mw704/mw704> ZDB-PUB-150630-11; (decreased diameter) eftud2<mw704/mw704> ZDB-PUB-150630-11; (decreased size) eftud2<mw704/mw704> ZDB-PUB-150630-11
- egr1: (decreased size) AB + MO6-egr1 ZDB-PUB-130222-28
- ehmt2: (decreased size) AB + MO1-ehmt2 ZDB-PUB-160823-4
- eif2b3: (decreased size) eif2b3<ck156a/ck156a> ZDB-PUB-210202-2; (monocyte increased amount) eif2b3<ck156a/ck156a> ZDB-PUB-210202-2
- eif3d: (decreased size) eif3d<hi2230Tg/hi2230Tg> ZDB-PUB-040708-1; (decreased size) eif3d<hi2230Tg> ZDB-PUB-060503-2
- eif3ea: (decreased size) eif3ea<hi2470Tg/hi2470Tg> ZDB-PUB-040708-1; (decreased size) eif3ea<hi2470Tg> ZDB-PUB-060503-2
- eif3f: (decreased size) AB + MO1-eif3f ZDB-PUB-100105-30
- eif3g: (decreased size) eif3g<hi3663Tg> ZDB-PUB-060503-2; (decreased size) eif3g<hi3663Tg/hi3663Tg> ZDB-PUB-040708-1
- eif4a1a: (decreased size) eif4a1a<hi2596Tg/hi2596Tg> ZDB-PUB-040708-1; (decreased size) eif4a1a<hi2596Tg> ZDB-PUB-060503-2
- elf3: (decreased size) AB + MO1-elf3 ZDB-PUB-221118-3; (decreased size) AB + MO2-elf3 ZDB-PUB-221118-3
- elovl2: (very long-chain fatty acid biosynthetic process decreased occurrence) AB + CRISPR3-elovl2 + CRISPR4-elovl2 ZDB-PUB-201208-33
- elovl4b (ELOVL fatty acid elongase 4b): (lipid composition) elovl4b<z210/z210> (AB) ZDB-PUB-240212-4; (polyunsaturated fatty acid composition) elovl4b<z210/z210> (AB) ZDB-PUB-240212-4; (very long-chain fatty acid biosynthetic process decreased process quality) elovl4b<z210/z210> (AB) ZDB-PUB-240212-4
- emc3: (quality) emc3<a1> (AB) ZDB-PUB-060503-2
- emx2: (decreased diameter) AB + CRISPR8-emx2 ZDB-PUB-230226-47
- enpp1: (calcified) enpp1<hu4581/hu4581> ZDB-PUB-140608-4
- enpp2: (hemorrhagic) AB + MO5-enpp2 ZDB-PUB-121102-39
- epb41l5: (quality) epb41l5<b781/b781> ZDB-PUB-060503-2; (quality) epb41l5<b882/b882> (TU) ZDB-PUB-060503-2
- epha2a: (decreased diameter) WT + MO1-epha2a ZDB-PUB-210307-20
- epha2b: (decreased diameter) WT + MO1-epha2b ZDB-PUB-210307-20
- ephb4a (eph receptor B4a): (fused with eye) WT + MO1-ephb4a ZDB-PUB-070409-26
- ephx2 (epoxide hydrolase 2, cytoplasmic): (decreased size) s843Tg + MO2-ephx2 ZDB-PUB-120607-7
- ercc2 (ERCC excision repair 2, TFIIH core complex helicase subunit): (decreased size) ercc2<whu312/whu312> ZDB-PUB-220907-37
- esco2: (decreased size) WT + MO1-esco2 ZDB-PUB-110609-59; (hypoplastic) WT + MO1-esco2 ZDB-PUB-131112-2; (decreased size) esco2<hi2865Tg/hi2865Tg> ZDB-PUB-040708-1; 2 more
- esf1: (decreased size) esf1<ouc3/ouc3> (TU) ZDB-PUB-180804-5; (decreased size) esf1<ouc5/ouc5> (TU) ZDB-PUB-180804-5; (decreased size) esf1<ouc4/ouc4> (TU) ZDB-PUB-180804-5
- esr2a: (decreased size) WT + MO2-esr2a + MO4-tp53 ZDB-PUB-110110-11; (decreased size) WT + MO2-esr2a ZDB-PUB-110110-11
- esrrga: (malformed) WT + MO2-esrrga ZDB-PUB-140513-127; (malformed) WT + MO1-esrrga ZDB-PUB-140513-127
- esrrgb: (malformed) WT + MO2-esrrgb ZDB-PUB-140513-127; (malformed) WT + MO1-esrrgb ZDB-PUB-140513-127
- etf1b: (decreased size) etf1b<la029646Tg/la029646Tg> ZDB-PUB-180607-7; (decreased size) WT + MO1-etf1b ZDB-PUB-151109-1
- exi: (quality) exi<m716> (AB) ZDB-PUB-060503-2
- exoc2 (exocyst complex component 2): (edematous) exoc2<hi96Tg/hi96Tg> ZDB-PUB-991102-1
- exoc5: (decreased size) exoc5<sa23168/sa23168> ZDB-PUB-190808-9; (decreased size) exoc5<sa23168/sa23168> ZDB-PUB-190303-5; (decreased size) exoc5<uab3/uab3> ZDB-PUB-170722-5; 4 more
- exoc7: (decreased area) exoc7<mh111/mh111> ZDB-PUB-200229-4; (decreased size) exoc7<mh111/mh111> ZDB-PUB-200229-4
- exosc2: (decreased size) exosc2<oi1/oi1> ZDB-PUB-201219-1
- exosc3: (malformed) WT + MO2-exosc3 ZDB-PUB-120503-11; (decreased size) WT + MO2-exosc3 ZDB-PUB-120503-11
- exosc4: (decreased size) exosc4<hi340bTg/hi340bTg> ZDB-PUB-040708-1; (decreased size) exosc4<hi340bTg> ZDB-PUB-060503-2
- exosc5: (decreased size) EKW + CRISPR1-exosc5 ZDB-PUB-200805-1; (decreased size) ku20Tg + CRISPR1-exosc5 ZDB-PUB-200805-1
- exosc8 (exosome component 8): (decreased size) exosc8<hi1011Tg/hi1011Tg> ZDB-PUB-040708-1; (decreased size) exosc8<cu201/cu201> ZDB-PUB-200613-4; (decreased size) exosc8<hi3709Tg> ZDB-PUB-060503-2; 5 more
- exosc9: (decreased size) exosc9<cu202/cu202> ZDB-PUB-200613-4; (decreased size) WT + CRISPR2-exosc9 ZDB-PUB-180508-10; (decreased size) WT + MO1-exosc9 ZDB-PUB-180508-10
- extl2 (exostosin like glycosyltransferase 2): (decreased size) AB + MO1-extl2 ZDB-PUB-200527-12; (decreased size) AB + MO2-extl2 ZDB-PUB-200527-12
- eya3: (absent) WT + MO1-eya3 ZDB-PUB-210123-10; (decreased size) WT + MO1-eya3 ZDB-PUB-210123-10
- eys: (decreased amount) eys<sa31957/sa31957> ZDB-PUB-201201-3; (decreased amount) eys<hzu4/hzu4> ZDB-PUB-170406-5
- ezh2: (mislocalised) ezh2<hu5670/hu5670> ZDB-PUB-160506-10; (decreased size) ezh2<hu5670/hu5670> ZDB-PUB-160506-10; (increased amount) ezh2<hu5670/hu5670> ZDB-PUB-190907-2; 4 more
- fabp4a: (fused with eye) WT + CRISPR1-fabp4a ZDB-PUB-161113-14; (agenesis) WT + CRISPR1-fabp4a ZDB-PUB-161113-14; (decreased size) WT + MO2-fabp4a ZDB-PUB-161113-14; 1 more
- fac: (decreased size) fac<tj13/tj13> ZDB-PUB-060503-2; (decreased size) fac<tj13/tj13> ZDB-PUB-970210-16; (decreased size) fac<tj13/tj13> ZDB-PUB-970210-29
- fad: (quality) fad<tk224/tk224> ZDB-PUB-060503-2; (quality) fad<tg14/tg14> ZDB-PUB-060503-2; (quality) fad<tp94c/tp94c> ZDB-PUB-060503-2; 7 more
- fam169aa: (decreased size) AB + MO1-fam169aa ZDB-PUB-200115-9
- fam169ab: (decreased size) AB + MO1-fam169ab ZDB-PUB-200115-9
- fam20b: (protruding) fam20b<b1127/b1127> (AB) ZDB-PUB-110914-16
- fam32a: (decreased size) fam32a<hi3885Tg> ZDB-PUB-060503-2; (decreased size) fam32a<hi3885Tg/hi3885Tg> ZDB-PUB-070601-2
- fbl: (decreased size) fbl<hi2581Tg/hi2581Tg> ZDB-PUB-040708-1; (decreased volume) fbl<hi2581Tg/hi2581Tg> ZDB-PUB-180227-2; (decreased size) fbl<hi3580Tg> ZDB-PUB-060503-2; 2 more
- fbxl4: (decreased size) fbxl4<sa12470/sa12470> ZDB-PUB-230822-51
- fbxo5: (decreased size) fbxo5<hi2648Tg/hi2648Tg> ZDB-PUB-090828-20; (shape) fbxo5<hi2648Tg/hi2648Tg> ZDB-PUB-040708-1; (decreased size) fbxo5<hi2648Tg/hi2648Tg> ZDB-PUB-040708-1; 1 more
- fen1: (necrotic) fen1<hi4026Tg/hi4026Tg> ZDB-PUB-040708-1; (decreased size) fen1<hi4026Tg/hi4026Tg> ZDB-PUB-040708-1; (decreased size) fen1<hi4026Tg> ZDB-PUB-060503-2
- fer: (far from eye) ba2Tg + MO2-fer ZDB-PUB-140904-3
- fer1l6: (decreased size) fer1l6<sa16199/sa16199> ZDB-PUB-181206-11
- fermt2: (morphology) WT + MO1-fermt2 ZDB-PUB-080124-8; (morphology) WT + MO2-fermt2 ZDB-PUB-080124-8
- fga: (hemorrhagic) fga<ug701/ug701> (AB) ZDB-PUB-210712-2
- fgf23: (protruding) fgf23<zf3215/zf3215> (TU) ZDB-PUB-190912-13; (opaque) fgf23<zf3215/zf3215> (TU) ZDB-PUB-190912-13; (opaque) fgf23<zf3214/zf3214> (AB) ZDB-PUB-190912-13; 1 more
- fgf8a: (decreased amount) AB + MO1-fgf8a ZDB-PUB-170512-2
- fgfrl1a: (morphology) WT + MO1-fgfrl1a ZDB-PUB-061020-7
- fkrp: (decreased size) AB + MO3-fkrp ZDB-PUB-091215-30; (decreased size) AB + MO2-fkrp ZDB-PUB-091215-30; (morphology) AB + MO1-fkrp ZDB-PUB-080515-15; 3 more
- flc: (decreased size) flc<m370/m370> (AB) ZDB-PUB-970210-31
- flncb: (malformed) WT + MO1-flncb ZDB-PUB-111130-10; (decreased size) WT + MO1-flncb ZDB-PUB-111130-10
- flrt2: (decreased area) flrt2<ihb415/ihb415> (AB) ZDB-PUB-230601-46
- flt4: (anatomical region edematous) flt4<um131/um131> ZDB-PUB-160914-3
- fn1a: (decreased size) fn1a<tl43c/tl43c> ZDB-PUB-121102-42
- fosab: (decreased size) WT + MO2-fosab ZDB-PUB-230904-62; (decreased size) WT + CRISPR1-fosab + CRISPR2-fosab ZDB-PUB-230904-62
- foxc1a: (malformed) foxc1a<mw711/mw711> ZDB-PUB-200729-7; (decreased size) foxc1a<mw711/mw711> ZDB-PUB-200729-7; (increased amount) foxc1a<mw711/+> ZDB-PUB-200729-7; 5 more
- foxd3: (decreased size) foxd3<m188/m188> (AB) ZDB-PUB-970210-31
- foxe3: (decreased size) WT + MO1-foxe3 ZDB-PUB-060921-4; (lacks all parts of type lens) foxe3<s4001/s4001> (EKW) ZDB-PUB-180502-17
- foxh1: (decreased distance eye) foxh1<m768/m768> (AB) ZDB-PUB-970210-14; (fused with eye) foxh1<m768/m768> (AB) ZDB-PUB-970210-22; (fused with eye) foxh1<m768/m768> (AB) ZDB-PUB-970210-10; 7 more
- foxl1: (decreased size) WT + MO1-foxl1 ZDB-PUB-061222-15; (degenerate) WT + MO1-foxl1 ZDB-PUB-061222-15; (degenerate) WT + MO2-foxl1 ZDB-PUB-061222-15
- foxo3b: (decreased size) AB + MO1-foxo3b ZDB-PUB-110920-27; (decreased size) AB + MO2-foxo3b ZDB-PUB-110920-27
- foxq2: (decreased amount) foxq2<ja74/ja74> ZDB-PUB-211007-4; (increased amount) foxq2<ja74/ja74> ZDB-PUB-211007-4
- frk: (increased distance eye) WT + MO1-frk + MO2-frk ZDB-PUB-220908-8
- fshb: (decreased size) WT + MO1-fshb ZDB-PUB-111129-34
- fto: (decreased size) AB/TL + MO2-fto ZDB-PUB-140415-24; (decreased size) AB/TL + MO1-fto ZDB-PUB-140415-24; (decreased distance eye) AB/TL + MO1-fto ZDB-PUB-140415-24
- ftt: (decreased size) ftt<tft9/tft9> ZDB-PUB-160229-5
- furina: (decreased size) furina<tg419/tg419> ZDB-PUB-970210-19
- fut8a (fucosyltransferase 8a (alpha (1,6) fucosyltransferase)): (decreased size) AB + MO1-fut8a ZDB-PUB-101115-20; (physical object quality) AB + MO1-fut8a ZDB-PUB-101115-20; (decreased distance eye) AB + MO1-fut8a ZDB-PUB-101115-20; 2 more
- fzd5: (decreased size) AB + MO3-fzd5 ZDB-PUB-160226-12; (perforate) AB + MO3-fzd5 ZDB-PUB-160226-12
- fzd8a (frizzled class receptor 8a): (decreased size) fzd8a<sdu7/sdu7> ZDB-PUB-180609-9
- gak: (cell degenerate) WT + MO1-gak ZDB-PUB-100126-1
- gan: (atrophied) AB + MO1-gan ZDB-PUB-190911-9
- gars1: (decreased size) gars1<s266/s266> ZDB-PUB-160325-7
- gart: (decreased size) gart<hi3526bTg/hi3526bTg> ZDB-PUB-090706-19; (decreased size) gart<hi3526bTg> ZDB-PUB-060503-2
- gata2a: (edematous) gata2a<um307/um307> ZDB-PUB-191001-3; (edematous) gata2a<um27/um27> ZDB-PUB-191001-3
- gdf3 (growth differentiation factor 3): (fused with eye) gdf3<zy52/zy52> (AB) ZDB-PUB-171117-6; (decreased size) AB + MO1-gdf3 ZDB-PUB-091101-26; (decreased size) AB + MO2-gdf3 ZDB-PUB-091101-26; 3 more
- gdf6a: (decreased size) gdf6a<m233/m233> (AB) ZDB-PUB-101115-22; (decreased size) gdf6a<s327/s327> ZDB-PUB-130709-6; (quality) gdf6a<m306> (AB) ZDB-PUB-060503-2; 32 more
- gdr: (decreased size) gdr<nt4> ZDB-PUB-060503-2
- gec: (quality) gec<m469> (AB) ZDB-PUB-060503-2
- gemin5: (morphology) gemin5<it343/it343> ZDB-PUB-210928-14
- get1 (guided entry of tail-anchored proteins factor 1): (decreased size) get1<hi1482Tg/hi1482Tg> ZDB-PUB-151125-15; (decreased size) get1<hi1482Tg/hi1482Tg> ZDB-PUB-160610-10; (decreased size) get1<hi1482Tg/hi1482Tg> ZDB-PUB-040708-1; 1 more
- ghrl: (decreased size) WT + MO1-ghrl ZDB-PUB-090310-14; (decreased size) WT + MO2-ghrl ZDB-PUB-090310-14
- gigyf2: (morphology) AB + MO1-gigyf2 ZDB-PUB-100112-28
- gin10: (quality) gin10<kc10> ZDB-PUB-060503-2
- gin5: (exserted) gin5<zf60/+> ZDB-PUB-060816-4
- gins2: (decreased size) WT + MO1-gins2 ZDB-PUB-200618-8; (decreased size) gins2<u773/u773> ZDB-PUB-200618-8
- gins3: (decreased size) gins3<hi1241Tg/hi1241Tg> ZDB-PUB-040708-1; (decreased size) gins3<hi1241Tg> ZDB-PUB-060503-2
- gja1b: (edematous) gja1b<tl28d/tl28d> ZDB-PUB-160430-1
- gja3 (gap junction protein, alpha 3): (decreased size) gja3<s226/s226> ZDB-PUB-080519-1; (decreased size) gja3<s215/s215> ZDB-PUB-080519-1
- gjd2a: (refractivity) gjd2a<fh437/fh437> ZDB-PUB-210605-2
- gjd2b: (refractivity) gjd2b<fh454/fh454> ZDB-PUB-210605-2
- gle1: (cell death increased occurrence) gle1<hi4161aTg/hi4161aTg> (TL) ZDB-PUB-160228-2; (decreased size) gle1<hi4161aTg/hi4161aTg> ZDB-PUB-120227-8; (decreased size) gle1<hi4161aTg/hi4161aTg> ZDB-PUB-040708-1; 3 more
- gli1: (decreased distance eye) gli1<tm276b/tm276b> ZDB-PUB-970210-11; (mislocalised medially) gli1<tm276b/tm276b> ZDB-PUB-970210-11; (decreased distance eye) gli1<ts269/ts269> ZDB-PUB-970210-11; 7 more
- gli2a: (decreased distance eye) gli2a<ty119/ty119> ZDB-PUB-970210-13; (mislocalised medially) gli2a<ty17a/ty17a> ZDB-PUB-970210-11; (decreased distance eye) gli2a<ty17a/ty17a> ZDB-PUB-970210-11; 3 more
- glis2b: (decreased size) WT + MO1-glis2b ZDB-PUB-131025-1
- glra4a: (decreased size) WT + MO3-glra4a ZDB-PUB-180223-17; (decreased size) WT + MO2-glra4a ZDB-PUB-180223-17
- glrx2: (apoptotic) WT + MO1-glrx2 ZDB-PUB-111206-8
- gmnn: (decreased distance eye) AB + MO2-gmnn ZDB-PUB-090330-4; (fused with eye) AB + MO2-gmnn ZDB-PUB-090330-4
- gmppb: (decreased size) WT + MO1-gmppb ZDB-PUB-130709-76
- gnat2: (quality) gnat2<w21/w21> (AB) ZDB-PUB-060503-2
- gne (glucosamine (UDP-N-acetyl)-2-epimerase/N-acetylmannosamine kinase): (decreased size) WT + MO1-gne ZDB-PUB-140410-12; (decreased size) WT + MO2-gne ZDB-PUB-140410-12
- gnl2: (decreased size) gnl2<bw41c/bw41c> ZDB-PUB-110524-17; (decreased size) gnl2<bw41c/bw41c> ZDB-PUB-131218-11
- gnl3: (decreased size) gnl3<hu3259/hu3259> ZDB-PUB-110524-17; (decreased size) gnl3<hu3259/hu3259> ZDB-PUB-131218-11; (decreased size) gnl3<hi299Tg/hi299Tg> ZDB-PUB-040708-1; 1 more
- gnl3l: (decreased size) gnl3l<hi1437Tg/hi1437Tg> ZDB-PUB-131218-11; (decreased size) gnl3l<hi1437Tg/hi1437Tg> ZDB-PUB-040708-1
- golgb1: (decreased size) WT + MO2-golgb1 + MO4-tp53 ZDB-PUB-170527-6; (decreased size) WT + MO2-golgb1 ZDB-PUB-170527-6; (decreased size) WT + MO1-golgb1 + MO4-tp53 ZDB-PUB-170527-6; 1 more
- gon4lb: (cell death increased process quality) gon4lb<wa74/wa74> (RW) ZDB-PUB-241106-8; (decreased size) gon4lb<tu24/tu24> ZDB-PUB-100105-1; (decreased size) gon4lb<sq3/sq3> ZDB-PUB-070330-17; 3 more
- gpatch3: (decreased size) TU + MO2-gpatch3 ZDB-PUB-170412-5; (decreased size) TU + MO1-gpatch3 ZDB-PUB-170412-5; (morphology) TU + MO1-gpatch3 ZDB-PUB-170412-5; 1 more
- gpc4: (morphology) gpc4<m119/m119> (AB) ZDB-PUB-010904-1; (mislocalised medially) gpc4<m119/m119> (AB) ZDB-PUB-010904-1
- gria2a: (apoptotic process increased process quality) WT + MO1-gria2a ZDB-PUB-140514-8
- grifin: (decreased size) AB + MO1-grifin ZDB-PUB-200115-9
- grik5: (decreased size) grik5<vmc2/vmc2> ZDB-PUB-190305-2
- grip2a: (decreased size) grip2a<t2800> ZDB-PUB-050913-5
- grk3: (decreased size) AB + MO2-grk3 ZDB-PUB-090616-35; (fused with eye) grk3<i283/i283> ZDB-PUB-160427-5
- gsc: (fused with eye) WT + MO1-gsc ZDB-PUB-051221-5
- gspt1l: (increased amount) gspt1l<cq37/cq37> ZDB-PUB-170313-1; (apoptotic process increased occurrence) gspt1l<cq37/cq37>; s843Tg ZDB-PUB-170313-1; (decreased size) gspt1l<cq37/cq37> ZDB-PUB-170313-1
- gtf3aa: (decreased size) gtf3aa<hi2487Tg> ZDB-PUB-060503-2; (decreased size) gtf3aa<hi2487Tg/hi2487Tg> ZDB-PUB-040708-1
- gtf3c3: (decreased size) WT + CRISPR1-gtf3c3 + CRISPR2-gtf3c3 + CRISPR3-gtf3c3 ZDB-PUB-250305-20
- gtf3c5: (decreased area) AB + CRISPR2-gtf3c5 ZDB-PUB-240324-6; (decreased area) AB + CRISPR1-gtf3c5 ZDB-PUB-240324-6
- gtpbp3: (morphology) AB + MO2-gtpbp3 ZDB-PUB-160519-26
- gtpbp4 (GTP binding protein 4): (decreased size) gtpbp4<hi2345Tg/hi2345Tg> ZDB-PUB-040708-1
- h2az2b: (absent) WT + MO1-h2az2b ZDB-PUB-171104-2
- hai: (decreased size) hai<m114/m114> (AB) ZDB-PUB-970210-31
- hars: (decreased diameter) TL + MO1-hars + MO4-tp53 ZDB-PUB-190528-33; (decreased diameter) TL + MO1-hars ZDB-PUB-190528-33
- hdac1: (quality) hdac1<hi1618Tg> ZDB-PUB-060503-2; (decreased size) hdac1<hi2628Tg> ZDB-PUB-060503-2; (increased distance otic vesicle) hdac1<hi1618Tg/hi1618Tg> ZDB-PUB-040920-6; 3 more

Identifier: ZFA:0000107
Synonyms: eyes
Parent terms: is a anatomical entity; is a cavitated compound organ; part of head; part of visual system
Child terms with annotated genes: pupil (20); corneal primordium (1); optic furrow (12); sclera (3); anterior segment eye (592); posterior segment eye (808)
